Organism: Caenorhabditis elegans
Source: WormBase phenotype annotations

Genes whose perturbation gives this phenotype (11):
- F42H10.3 (LIM and SH3 domain protein F42H10.3): (RNAi) WBPaper00037678
- egl-27 (Egg-laying defective protein 27;GATA-type domain-containing protein): (RNAi) WBPaper00027756
- vab-2 (Ephrin RBD domain-containing protein): (allele) WBPaper00000031; (allele) WBPaper00005631
- ceh-32 (Homeobox protein ceh-32): (RNAi) WBPaper00004825
- dpy-22 (Mediator of RNA polymerase II transcription subunit 12): (RNAi) WBPaper00027756
- pvl-4: (allele) WBPaper00004408
- sax-3 (Protein sax-3): (allele) WBPaper00003665
- hmg-1.2 (High mobility group protein 1.2): (RNAi) WBPaper00027756
- trr-1 (Transcription-associated protein 1): (RNAi) WBPaper00027756
- vab-3 (Paired box protein 6 homolog): (allele) WB:WBVar00143369
- vab-1 (Ephrin receptor 1): (allele) WBPaper00000031

Phenotype: head notched
The most anterior portion of the animal contains a V-shaped indentation.
Identifier: WBPhenotype:0000379
Parent terms: is a head morphology variant
